Set: angiofibroma
Species: Homo sapiens
Database: Harmonizome dataset GeneRIF Biological Term Annotations
Set type: biological term
Association: gene-biological term associations from literature-supported statements describing functions of genes
Measurement: association by literature curation

Genes (12):
- AHRR (aryl hydrocarbon receptor repressor)
- FGF2 (fibroblast growth factor 2)
- H19 (H19 imprinted maternally expressed transcript)
- HPSE (heparanase)
- IGF2 (insulin like growth factor 2)
- NCOA2 (nuclear receptor coactivator 2)
- PCNA (proliferating cell nuclear antigen)
- RB1 (RB transcriptional corepressor 1)
- SPARC (secreted protein acidic and cysteine rich)
- STAT6 (signal transducer and activator of transcription 6)
- TSC2 (TSC complex subunit 2)
- VEGFA (vascular endothelial growth factor A)
